Organism: Bos taurus
Source: Gene Ontology annotations
Aspect: cellular component
Evidence codes: IBA biological aspect of ancestor

Genes annotated directly (1):
- BLOC1S6 (biogenesis of lysosomal organelles complex 1 subunit 6): is active in, IBA

GO term: postsynapse of neuromuscular junction
The postsynapse of a neuromuscular junction. In vertebrate muscles this includes the motor end-plate, consisting of postjunctional folds of the sarcolemma.
Identifier: GO:0098975
Parent terms: is a postsynapse; part of neuromuscular junction
